Structure: larval adipose system
Species: Drosophila melanogaster
Database: Alliance of Genome Resources curated wild-type expression
Description: Adipose system of the late embryo/larva.
Identifier: FBbt:00001703
Synonyms: embryonic/larval adipose system
Parent terms: is a adipose system; part of larva
Child terms with annotated genes: embryonic/larval fat body (488)
Further genes annotated only to more specific terms: 487

Genes expressed here (1):
- Lpin (Lipin): (third instar larval stage, immunohistochemistry) PMID:20977671
